Organism: Homo sapiens
Source: DisGeNET, curated associations
Class: Congenital Abnormality

Associated genes (14):
- MSX1 (msh homeobox 1): score 0.70; CTD, ORPHANET; 0 papers
- EDA (ectodysplasin A): score 0.50; ORPHANET; 0 papers
- PAX9 (paired box 9): score 0.50; ORPHANET; 0 papers
- AXIN2 (axin 2): score 0.50; ORPHANET; 0 papers
- WNT10A (Wnt family member 10A): score 0.50; ORPHANET; 0 papers
- LRP6 (LDL receptor related protein 6): score 0.43; ORPHANET; 1 papers
- IRF6 (interferon regulatory factor 6): score 0.42; ORPHANET; 0 papers
- WNT10B (Wnt family member 10B): score 0.42; ORPHANET; 1 papers
- EDARADD (EDAR associated via death domain): score 0.42; ORPHANET; 0 papers
- FGFR1 (fibroblast growth factor receptor 1): score 0.41; ORPHANET; 0 papers
- LTBP3 (latent transforming growth factor beta binding protein 3): score 0.41; CTD; 2 papers
- TGFA (transforming growth factor alpha): score 0.40; ORPHANET; 0 papers
- SUMO1 (small ubiquitin like modifier 1): score 0.40; ORPHANET; 0 papers
- IRX5 (iroquois homeobox 5): score 0.30; CTD; 1 papers

Disease: Hypodontia
UMLS: C0020608
